abnormal lacrimal gland development
Mus musculus, Mouse Genome Informatics, Mammalian Phenotype annotations of single-gene genotypes

aberrant formation or incomplete differentiation of the paired almond-shaped glands, one for each eye, that secrete the aqueous layer of the tear film; each lacrimal gland develops through branching morphogenesis regulated by FGF signaling; at E12.5, the conjunctival epithelium at the temporal side of the mouse eyes invades the Fgf10-expressing mesenchyme to form the initial lacrimal gland bud; the bud elongates posteriorly until E15.5 when secondary branching begins to establish the complex tubuloalveolar structure; this eventually gives rise to the mature lacrimal gland composed of numerous ducts, acini and connective tissue

Identifier: MP:0013331
Parent terms: is a abnormal lacrimal gland morphology; is a abnormal gland development
Child terms with annotated genes: abnormal lacrimal gland branching morphogenesis (1)

Genes whose perturbation gives this phenotype (1):
- Six1 (sine oculis-related homeobox 1): Six1<tm1Mair>/Six1<tm1Mair> PMID:12834866

Further genes annotated to more specific terms (1):
Foxc1
